Relations of Homo sapiens GPKOW in curated interaction databases, through Pathway Commons

GPKOW interacts with ACTC1 (BioGRID) [PMID 30890647]; AK7 (IntAct/BioGRID) [PMID 26496610]; AKR7L (BioGRID) [PMID 33961781]; APP (BioGRID) [PMID 21832049]; ARMC7 (IntAct) [PMID 33509932]; ARMCX1 (IntAct/BioGRID) [PMID 32296183]; ASCC2 (BioGRID) [PMID 33961781]; ATG16L1 (BioGRID) [PMID 30196744]; ATXN2 (BioGRID) [PMID 22939629]; BAG3 (BioGRID) [PMID 23824909]; BMI1 (IntAct) [PMID 34316702]; BRD4 (BioGRID) [PMID 32416067, 35987950]; BTN2A1 (HPRD) [PMID 16189514]; BUD13 (IntAct/BioGRID) [PMID 22365833, 25416956, 28514442, 31515488, 32296183, 33509932 and 1 more]; C9orf78 (BioGRID) [PMID 35241646]; CBX3 (BioGRID) [PMID 34079125]; CCDC57 (IntAct/BioGRID) [PMID 25416956]; CDC5L (IntAct) [PMID 33509932]; CLCN2 (IntAct/BioGRID) [PMID 26496610]; CNKSR3 (IntAct/BioGRID) [PMID 32296183]; CRIPT (IntAct) [PMID 33509932]; CRNKL1 (IntAct) [PMID 33509932]; CWC15 (IntAct) [PMID 33509932]; CWC22 (IntAct) [PMID 33509932]; CWC27 (IntAct) [PMID 33509932].
GPKOW interacts with DDIT4L (IntAct/BioGRID) [PMID 32296183]; DHX16 (IntAct/BioGRID) [PMID 22365833, 25296192, 28514442, 33509932, 33961781]; DHX38 (IntAct/BioGRID) [PMID 22365833]; E2F4 (BioGRID) [PMID 35253629]; EFHC2 (IntAct/BioGRID) [PMID 32296183]; EFTUD2 (IntAct) [PMID 33509932]; FAM177A1 (IntAct/BioGRID) [PMID 26186194, 28514442, 33961781]; FBXO32 (BioGRID) [PMID 33462405]; FBXO7 (BioGRID) [PMID 27503909]; FGB (IntAct/BioGRID) [PMID 28514442, 33961781]; GMPPA (IntAct/BioGRID) [PMID 32296183]; GOLGA2 (IntAct/BioGRID) [PMID 25416956, 31515488, 32296183]; GSTM5 (IntAct/BioGRID) [PMID 32296183]; H2BC10 (BioGRID) [PMID 34079125]; H2BC4 (BioGRID) [PMID 34079125]; H2BC6 (BioGRID) [PMID 34079125]; H2BC7 (BioGRID) [PMID 34079125]; H2BC8 (BioGRID) [PMID 34079125]; H3-3A (BioGRID) [PMID 36089195]; H3-3B (BioGRID) [PMID 36089195]; H3C1 (BioGRID) [PMID 36089195]; H3C10 (BioGRID) [PMID 36089195]; H3C11 (BioGRID) [PMID 36089195]; H3C12 (BioGRID) [PMID 36089195]; H3C2 (BioGRID) [PMID 36089195].
GPKOW interacts with H3C3 (BioGRID) [PMID 36089195]; H3C4 (BioGRID) [PMID 36089195]; H3C6 (BioGRID) [PMID 36089195]; H3C7 (BioGRID) [PMID 36089195]; H3C8 (BioGRID) [PMID 36089195]; HDAC6 (BioGRID) [PMID 35676659]; HEXIM1 (BioGRID) [PMID 33961781]; HNF4A (BIND) [PMID 14988562]; HNRNPC (IntAct/BioGRID) [PMID 30021884]; HOOK2 (IntAct/BioGRID) [PMID 32296183]; HSF2BP (IntAct/BioGRID) [PMID 32296183]; HSPA1A (BioGRID) [PMID 32687490]; HSPA1B (BioGRID) [PMID 32687490]; HSPA2 (BioGRID) [PMID 33961781]; HSPA7 (BioGRID) [PMID 32687490]; IKBKG (IntAct/BioGRID) [PMID 32296183]; INS (BioGRID) [PMID 32457219]; JUNB (BioGRID) [PMID 33961781]; KANK2 (IntAct/BioGRID) [PMID 32296183]; KIFBP (BioGRID) [PMID 33961781]; KLC2 (IntAct/BioGRID) [PMID 26496610]; LMNA (IntAct/BioGRID) [PMID 22412018, 29568061, 32344865]; LNX1 (IntAct/BioGRID) [PMID 32296183]; LRP2BP (IntAct/BioGRID) [PMID 32296183]; LZTS1 (IntAct/BioGRID) [PMID 32296183].
GPKOW interacts with MAD1L1 (IntAct/BioGRID) [PMID 32296183]; MED17 (BioGRID) [PMID 33961781]; MEOX2 (BioGRID) [PMID 32296183]; MESD (IntAct/BioGRID) [PMID 32296183]; MID2 (IntAct/BioGRID) [PMID 32296183]; MILR1 (BioGRID) [PMID 33961781]; MTUS2 (IntAct/BioGRID) [PMID 32296183]; NAA40 (BioGRID) [PMID 33916271]; NINL (IntAct/BioGRID) [PMID 16189514]; NR3C1 (BioGRID) [PMID 31182584]; NTRK1 (BioGRID) [PMID 25921289]; NUP50 (BioGRID) [PMID 34079125]; OGT (BioGRID) [PMID 32994395]; PARP1 (BioGRID) [PMID 34079125]; PAXIP1 (BioGRID) [PMID 22990118]; PHF1 (IntAct/BioGRID) [PMID 32296183]; PHF5A (IntAct) [PMID 33509932]; PIBF1 (BioGRID) [PMID 32296183]; PICK1 (IntAct/BioGRID) [PMID 32296183]; PIM2 (IntAct/BioGRID) [PMID 26496610]; PLEKHA4 (BioGRID) [PMID 31091453]; PLRG1 (IntAct) [PMID 33509932]; PML (BioGRID) [PMID 34795231]; POLR2G (IntAct/BioGRID) [PMID 32296183]; PPIL2 (IntAct) [PMID 33509932].
GPKOW interacts with PPP1CA (IntAct/BioGRID) [PMID 22365833]; PRKACA (IntAct) [PMID 21880142]; PRKACB (IntAct) [PMID 21880142]; PRKAR1B (IntAct/BioGRID) [PMID 32296183]; PRKN (BioGRID) [PMID 35256949]; PRKX (IntAct) [PMID 16491121]; PRPF4 (IntAct/BioGRID) [PMID 22365833]; PRPF8 (IntAct/BioGRID) [PMID 22365833, 33509932]; PTEN (BioGRID) [PMID 32249768]; RAF1 (BioGRID) [PMID 36244648]; RBBP8 (BioGRID) [PMID 31636387]; RBM10 (IntAct/BioGRID) [PMID 22365833]; RBM48 (IntAct) [PMID 33509932]; RBMX2 (IntAct) [PMID 33509932]; REL (IntAct/BioGRID) [PMID 32296183]; RMC1 (IntAct/BioGRID) [PMID 33144569]; RNF113A (IntAct) [PMID 33509932]; ROPN1 (IntAct/BioGRID) [PMID 25416956, 32296183]; SCNM1 (IntAct) [PMID 33509932]; SERBP1 (BioGRID) [PMID 33961781]; SERF2 (BioGRID) [PMID 33961781]; SF3B1 (IntAct) [PMID 33509932]; SF3B2 (IntAct) [PMID 33509932]; SF3B3 (IntAct) [PMID 33509932]; SF3B4 (IntAct) [PMID 33509932].
GPKOW interacts with SF3B5 (IntAct) [PMID 33509932]; SF3B6 (IntAct) [PMID 33509932]; SH3GL1 (IntAct/BioGRID) [PMID 21516116, 25416956, 32296183]; SNIP1 (IntAct) [PMID 33509932]; SNRNP200 (IntAct) [PMID 33509932]; SNRNP40 (IntAct) [PMID 33509932]; SNRPB (IntAct) [PMID 33509932]; SNRPD1 (IntAct) [PMID 33509932]; SNRPD2 (IntAct) [PMID 33509932]; SNRPD3 (IntAct) [PMID 33509932]; SNRPE (IntAct) [PMID 33509932]; SNRPF (IntAct) [PMID 33509932]; SNRPG (IntAct) [PMID 33509932]; SNW1 (IntAct) [PMID 33509932]; SORBS3 (IntAct/BioGRID) [PMID 32296183]; SPDYE4 (IntAct/BioGRID) [PMID 32296183]; SRRM1 (IntAct) [PMID 33509932]; SRRM2 (IntAct) [PMID 33509932]; SYCE3 (BioGRID) [PMID 33961781]; TCEA1 (IntAct/BioGRID) [PMID 32296183]; TCEA2 (IntAct/BioGRID) [PMID 25416956, 31515488, 32296183]; TERF2IP (IntAct/BioGRID) [PMID 21044950, 34079125]; TIPARP (BioGRID) [PMID 35439318]; TLN1 (BioGRID) [PMID 26344197]; TNIP2 (BioGRID) [PMID 27609421].
GPKOW interacts with TRAF2 (IntAct/BioGRID) [PMID 25416956, 31515488, 32296183]; TRERF1 (BioGRID) [PMID 33961781]; TRIM23 (IntAct/BioGRID) [PMID 25416956, 31515488]; TRIM27 (IntAct/BioGRID) [PMID 32296183]; TRIM67 (BioGRID) [PMID 36215168]; VPS52 (IntAct/BioGRID) [PMID 32296183]; WDR77 (IntAct/BioGRID) [PMID 22365833]; WDR83 (IntAct/BioGRID) [PMID 22365833]; XPO1 (BioGRID) [PMID 26673895]; ZMYND12 (IntAct/BioGRID) [PMID 32296183]; ZRANB1 (IntAct/BioGRID) [PMID 32296183, 35944360].